# myeloid cell apoptotic process

Organism: Rattus norvegicus
Source: Gene Ontology annotations
Aspect: biological process
Evidence codes: IEA electronic annotation; ISO sequence orthology

Any apoptotic process in a myeloid cell, a cell of the monocyte, granulocyte, mast cell, megakaryocyte, or erythroid lineage.

Genes annotated directly (4):
- Bap1 (BRCA1 associated deubiquitinase 1): involved in, IEA; ISO
- Lipa (lipase A, lysosomal acid type): acts upstream of or within, ISO
- Arf6 (ARF GTPase 6): acts upstream of or within, ISO
- Il3 (interleukin 3): acts upstream of or within, ISO

Further genes annotated to more specific terms (5):
Hcar2 Ifng Il6 Itgam Plekho2

Identifier: GO:0033028
Synonyms: apoptosis of myeloid cells
Parent terms: is a apoptotic process
Child terms with annotated genes: neutrophil apoptotic process (4); macrophage apoptotic process (1)
